# tRNA (uridine) methyltransferase activity

Organism: Candida albicans SC5314
Source: Gene Ontology annotations
Aspect: molecular function
Evidence codes: IBA biological aspect of ancestor

Catalysis of the transfer of a methyl group from a donor to a uracil residue in a tRNA molecule.

Genes annotated directly (1):
- CAALFM_C104530CA (tRNA (uracil) methyltransferase): enables, IBA

Further genes annotated to more specific terms (1):
- TRM9 (tRNA (carboxymethyluridine(34)-5-O)-methyltransferase)

Identifier: GO:0016300
Synonyms: tRNA (uracil) methyltransferase activity
Parent terms: is a tRNA methyltransferase activity
Child terms with annotated genes: tRNA (5-carboxymethyluridine(34)-5-O)-methyltransferase activity (1)
